Gene list: lsd1/2 complex
Species: Homo sapiens
Database: Harmonizome dataset COMPARTMENTS Text-mining Protein Localization Evidence Scores
Description: A nucleosome-binding protein complex that comprises two SWIRM domain histone demethylases and two PHD finger proteins. The complex is involved in transcriptional regulation via heterochromatic silencing and the regulation of chromatin boundary formation, and was first identified in fission yeast. (Gene Ontology, GO_0033193)
Set type: cellular component
Association: protein-cellular component associations from automated text-mining of biomedical literature
Measurement: association by text-mining

Genes (12):
- KDM1B (lysine demethylase 1B)
- KDM1A (lysine demethylase 1A)
- TIPIN (TIMELESS interacting protein)
- PAOX (polyamine oxidase)
- RCOR1 (REST corepressor 1)
- MLPH (melanophilin)
- TPR (translocated promoter region, nuclear basket protein)
- RANBP2 (RAN binding protein 2)
- MYO5A (myosin VA)
- MB (myoglobin)
- HDAC9 (histone deacetylase 9)
- CD4 (CD4 molecule)
